GO term: CTP catabolic process
Species: Canis lupus familiaris
Database: Gene Ontology annotations
Description: The chemical reactions and pathways resulting in the breakdown of CTP, cytidine 5'-triphosphate.
Identifier: GO:0006254
Synonyms: CTP breakdown; CTP catabolism; CTP degradation; CTP hydrolysis
Parent terms: is a nucleoside triphosphate catabolic process; is a pyrimidine ribonucleoside triphosphate catabolic process; is a pyrimidine ribonucleotide catabolic process; is a CTP metabolic process
Aspect: biological process
Evidence codes: IEA electronic annotation

Genes annotated directly (1):
- ENTPD7 (ectonucleoside triphosphate diphosphohydrolase 7): involved in, IEA
